Organism: Mus musculus
Source: Rat Genome Database disease ontology annotations
Evidence codes: IAGP association of genotype and phenotype; ISO sequence orthology

Genes annotated directly (2):
- Clcn1 (chloride channel, voltage-sensitive 1): ISO from ClinVar
- Scn4a (sodium channel, voltage-gated, type IV, alpha): IAGP from MouseDO; ISO from OMIM; ISO from ClinVar PMID:10200418; 4 more

Disease: hyperkalemic periodic paralysis
An autosomal dominant familial disorder which presents in infancy or childhood and is characterized by episodes of weakness associated with hyperkalemia. During attacks, muscles of the lower extremities are initially affected, followed by the lower trunk and arms. Episodes last from 15-60 minutes and typically occur after a period of rest following exercise. A defect in skeletal muscle sodium channels has been identified as the cause of this condition. Normokalemic periodic paralysis is a closely related disorder marked by a lack of alterations in potassium levels during attacks of weakness. (Adams et al., Principles of Neurology, 6th ed, p1481)
Identifier: DOID:14451
Synonyms: adynamia episodica hereditaria; Adynamia Episodica Hereditaria with or without Myotonia; Familial Hyperkalemic Periodic Paralysis; Gamstorp Disease; Gamstorp Episodic Adynamy; HYPERKALEMIC PERIODIC PARALYSIS TYPE 1
Parent terms: is a familial periodic paralysis
